Organism: Sus scrofa
Source: Gene Ontology annotations
Aspect: biological process
Evidence codes: IEA electronic annotation

Genes annotated directly (1):
- MSX1 (msh homeobox 1): involved in, IEA

GO term: negative regulation of odontoblast differentiation
Any process that stops, prevents or reduces the frequency, rate or extent of odontoblast differentiation.
Identifier: GO:1901330
Synonyms: down regulation of odontoblast differentiation; down-regulation of odontoblast differentiation; downregulation of odontoblast differentiation
Parent terms: is a inhibition of neuroepithelial cell differentiation; is a regulation of odontoblast differentiation
Regulates: negatively regulates odontoblast differentiation
